Set: Human rhinovirus A65 3D
Species: Homo sapiens
Database: Enrichr library Virus-Host PPI P-HIPSTer 2020
Set type: human proteins that interact, or are predicted to interact, with a virus or viral protein
Resource: http://phipster.org/

Genes (25):
ACBD7 APP B2M ELAVL1 GRB2 H2AC1 H2AC11 H2AC12 H2AC14 H2AC18 H2AC20 H2AC21 H2AC25 H2AC4 H2AC6 H2AC7 H2AJ H2AX H4C1 ING2 SNX6 STAT3 SUMO2 TP53 UBC
